GO term: endonucleolytic cleavage to generate mature 3'-end of SSU-rRNA from (SSU-rRNA, 5.8S rRNA, LSU-rRNA)
Species: Homo sapiens
Database: Gene Ontology annotations
Description: Endonucleolytic cleavage at the 3'-end of the SSU-rRNA from an originally tricistronic rRNA transcript that contained the Small Subunit (SSU) rRNA, the 5.8S rRNA, and the Large Subunit (LSU) rRNA in that order from 5' to 3' along the primary transcript, to produce the mature end of the SSU-rRNA.
Identifier: GO:0000461
Parent terms: is a endonucleolytic cleavage of tricistronic rRNA transcript (SSU-rRNA, 5.8S rRNA, LSU-rRNA); is a rRNA 3'-end processing; part of maturation of SSU-rRNA from tricistronic rRNA transcript (SSU-rRNA, 5.8S rRNA, LSU-rRNA)
Aspect: biological process
Evidence codes: IBA biological aspect of ancestor

Genes annotated directly (1):
- RPS21 (ribosomal protein S21): involved in, IBA
